# EIF2AK1

Organism: Homo sapiens
Source: miEAA, miRTarBase mature

microRNAs (6):
hsa-miR-92a-3p, hsa-miR-93-3p, hsa-miR-7-5p, hsa-miR-92b-3p, hsa-let-7b-5p, hsa-miR-221-3p
